GO term: IMP catabolic process
Species: Sus scrofa
Database: Gene Ontology annotations
Description: The chemical reactions and pathways resulting in the breakdown of IMP, inosine monophosphate.
Identifier: GO:0006204
Synonyms: IMP breakdown; IMP catabolism; IMP degradation
Parent terms: is a purine ribonucleotide catabolic process; is a purine ribonucleoside monophosphate catabolic process; is a IMP metabolic process
Aspect: biological process
Evidence codes: IEA electronic annotation

Genes annotated directly: involved in, IEA (4):
- XDH (xanthine dehydrogenase)
- NT5C1A (5'-nucleotidase, cytosolic IA)
- URAD (ureidoimidazoline (2-oxo-4-hydroxy-4-carboxy-5-) decarboxylase)
- NT5C (5', 3'-nucleotidase, cytosolic)
